Organism: Homo sapiens
Source: ChEA3 tissue library, hematopoietic
Content: genes co-expressed with the factor in samples of this tissue

Co-expressed genes (300):
RP5-1174J21.2, ASB13, NKX6-3, FBXO41, IQCK, SLC44A3, TDRD3, LRRC26, RP11-460N20.3, AK3P3, HMGB1P31, MRFAP1L1, MAP2K4P1, RP11-508N22.11, TAF9BP1, GHC-210E9.2, SMG1P2, ACTP1, RPL31P57, LINS1, CR848007.5, CR769776.3, PHLDB2, ZNF101P2, ISCA1,
RAD17P1, RP11-3K24.1, DUSP26, PRDM2, ATXN1L, COBL, PRR13P3, FAM32A, SMG1P5, PANK3, METAP1, RP11-15H20.8, KLHL18, NEK9, CEP164P1, OFD1, RP11-546M4.1, RPL15P21, MRPS10P2, AC073264.6, ZMYND12, RPL21P65, NFE2L3P1, RP5-1187M17.10, RP11-737O24.3,
RTP1, BTBD7, NPPC, RP11-114H24.4, SELENOT, RPL21P127, RP11-407P2.1, TIAM2, POLR2B, HMGN2P10, SLC2A3P1, RP1-228P16.7, RP3-393E18.3, BCRP2, SMAD2, ODR4, GPR142, TVP23C-CDRT4, SUMO2P13, PIGF, PATE2, RORC, HAUS1P2, ACTR10, TERF2IP,
TNFSF10, MTO1, ATP6AP2, NSMCE2, AC093162.3, LRP2BP, ALDH5A1, HSD17B1P1, SETDB1, RDM1, RP11-268I9.1, RP11-272G22.3, OPALIN, OR2L9P, STX4, OIP5, GLMN, UBXN2B, SCGB2A2, RP11-903H12.5, ZNF608, AGAP5, UPRT, RP3-382I10.7, RP11-270C12.3,
HIF1AN, CRYZ, SIRT6, JMJD1C, C6orf62, UXS1, RP11-12J10.3, ANOS1, RPL19P11, LRRC37A12P, RP11-271C24.3, ZNF706, GTF2IP22, H2AC9P, HMGB1P13, DDIT3, NLRP8, NFE2L3, ING1, RP11-318K12.3, DDA1, PDCD2L, ZDHHC17, KDM1B, AKAP8L,
PLA2G4A, MYO18A, ORAI3, TMEM198B, OFD1P17, TXNRD3, KCNK2, U47924.6, SPDYE19P, RP11-140C5.3, ELOA, WBP2NL, WRAP53, RP3-401D24.1, RP5-1189B24.1, PPP3CC, SLC38A11, MGAT5, TMEM156, CYTH3, RBPJP6, KLHL9, H2BC8, PRPS1L1, RP1-303A1.1,
TTI2, PRDM16, IGHV5-78, ANKRD34A, N4BP1, RPS26P8, LRRC77P, UBE2D1, SMPD4P2, MBTD1, RP11-458I7.1, TEX101, RPL5P26, ZBTB4, LNX1, MYH11, WIPI2, RNFT2, PRKAG2, PARD6B, RP11-17M15.2, RNASE4, FOXO6, RPL36AP51, AIDA,
FBXL3, HMHB1, ZNF436, HYLS1, NELL1, ANKDD1A, TSN, C16orf82, NDC80, RPL39P36, TENT2, RPL7AP10, RP4-641G12.4, DPYS, MAMSTR, MALT1, CALCOCO2, PAIP1, DNAJC25, DYNC1LI2, FAM24B, MTAP, GAPDHP20, KDM3A, SMIM21,
ABLIM2, RP11-278L15.6, RP11-717K11.2, CPTP, MGAT5B, ARL6IP5, RP11-346C16.4, DDX51, RP1-159M24.1, RP3-347M6.2, CD302, TULP1, SLC35E2B, UBE2NL, TP53INP1, HBP1, SLCO1C1, CFAP44, SAP18P2, KLHDC10, ADAMTS6, KLHL29, NREP, TRMT6, CYFIP2,
PARP3, RP11-603J24.7, ZBED5, MME, SMG1P1, MLLT10P2, ZNF669, RNLS, ZMIZ1, CH17-431G21.1, SOCS2P1, ZNF326, CTD-3214H19.12, SUSD3, ZNF596, AF146191.6, GLIPR1L1, ZFAND5, SMG1P4, KDM8, MVB12B, EXOSC7, TFF2, AC005752.10, CH17-13I23.3,
HNRNPA1P45, ZNF83, RP11-344P13.3, AC016700.6, BAZ2B, TMEM263, ARHGAP42P4, SETD1B, EDEM3, MLLT10P1, FOXI2, RNASEH2C, RP11-403N16.5, BCRP3, VPS26BP1, UBE2G1, AHCYL1, GCA, NAA20, ZDHHC20, MAPK10, STK31, ABI1, AIP, SORBS3,
CSE1L, ADCY4, TRMT5, TOP2B, GDF11, SPINK1, OR2L8, GAPT, VPS45, C19orf44, METAP2, ARHGDIG, RP11-25H11.1, MAP4K5, NOD1, ARL5A, DENND5A, PEX11B, DPAGT1, AC133644.3, MOB1A, CEP170, RP11-76E16.2, DUXA, RPS10P20

Transcription factor: ZBTB6 (zinc finger and BTB domain containing 6)
